Organism: Danio rerio
Source: Gene Ontology annotations
Aspect: cellular component
Evidence codes: IBA biological aspect of ancestor; IEA electronic annotation

Genes annotated directly (4):
- pleca (plectin a): located in, IEA
- col17a1a (collagen, type XVII, alpha 1a): located in, IEA
- dst (dystonin): located in, IEA
- plecb (plectin b): is active in, IBA

GO term: hemidesmosome
A cell-substrate junction (attachment structure) found in epithelial cells that links intermediate filaments to extracellular matrices via transmembrane complexes. In vertebrates, hemidesmosomes mediate contact between the basal side of epithelial cells and the basal lamina. In C. elegans, hemidesmosomes connect epithelial cells to distinct extracellular matrices on both the apical and basal cell surfaces.
Identifier: GO:0030056
Parent terms: is a cell-substrate junction
